Organism: Homo sapiens
Source: Harmonizome dataset GO Biological Process Annotations 2015
Set type: biological process

Genes (19):
TFF1, NOD2, SOX9, CXADR, PBLD, LDB1, VSIG1, MUC6, MUC13, LDB2, TLR9, TLR4, SERPINA3, MUC2, SRF, ZNF830, MUC4, STRAP, RBP4

Gene list: epithelial structure maintenance
A tissue homeostatic process required for the maintenance of epithelial structure. (Gene Ontology, GO_0010669)
Link: http://amigo.geneontology.org/amigo/term/GO:0010669
